alpha 1-antitrypsin deficiency
Xenopus tropicalis, Alliance of Genome Resources disease annotations

A plasma protein metabolism disease that has material basis in defective production of the protease inhibitor alpha 1-antitrypsin (A1AT), leading to decreased A1AT activity in the blood and lungs, and deposition of excessive abnormal A1AT protein in liver cells.

Identifier: DOID:13372
Synonyms: A1ATD; AAT deficiency; alpha 1-antitrypsin deficiencies; alpha-1-antitrypsin deficiency, autosomal recessive; alpha-1 protease inhibitor deficiency; Alpha-1 Related Emphysema
Parent terms: is a plasma protein metabolism disease; is a liver disease; is a lung disease; is a Subcutaneous Emphysema
Evidence codes: IEA electronic annotation

Associated genes (8):
- LOC105948230 (alpha-1-antitrypsin): implicated via orthology, IEA based on nec (Dme)
- serpina1 (serpin peptidase inhibitor, clade A (alpha-1 antiproteinase, antitrypsin), member 1): implicated via orthology, IEA based on SERPINA1 (Hsa)
- serpinb11 (serpin peptidase inhibitor, clade B (ovalbumin), member 11): implicated via orthology, IEA based on nec (Dme)
- serpinb4 (serpin peptidase inhibitor, clade B (ovalbumin), member 4): implicated via orthology, IEA based on nec (Dme)
- serpinb5 (serpin peptidase inhibitor, clade B (ovalbumin), member 5): implicated via orthology, IEA based on nec (Dme)
- serpine2 (serpin peptidase inhibitor, clade E (nexin, plasminogen activator inhibitor type 1), member 2): implicated via orthology, IEA based on nec (Dme)
- serpini1 (serpin family I member 1): implicated via orthology, IEA based on nec (Dme)
- syvn1 (synoviolin 1): implicated via orthology, IEA based on HRD1 (Sce)
